otitis media
Mus musculus, Alliance of Genome Resources disease annotations

A otitis which involves inflammation of the middle ear.

Identifier: DOID:10754
Synonyms: A2ML1-RELATED CONDITION; COME/ROM; Middle Ear Inflammation; OMS
Parent terms: is a middle ear disease; is a Otitis
Child terms with annotated genes: mastoiditis (4); suppurative otitis media (3)
Evidence codes: IEA electronic annotation; TAS traceable author statement

Associated genes (62):
- Bpifa1 (BPI fold containing family A, member 1): implicated, TAS (Bpifa1<m1Ingm>) PMID:25765466
- Btc (betacellulin, epidermal growth factor family member): marker via orthology, IEA based on Btc (Rno)
- C3 (complement component 3): marker via orthology, IEA based on C3 (Hsa)
- Cat (catalase): marker via orthology, IEA based on Cat (Rno)
- Cby1 (chibby family member 1, beta catenin antagonist): implicated, TAS (Cby1<tm1Ktkm>) PMID:19364920
- Crp (C-reactive protein, pentraxin-related): marker via orthology, IEA based on CRP (Hsa)
- Ctsb (cathepsin B): marker via orthology, IEA based on Ctsb (Rno)
- Ctsk (cathepsin K): marker via orthology, IEA based on Ctsk (Rno)
- Ctsl (cathepsin L): marker via orthology, IEA based on Ctsl (Rno)
- Cx3cr1 (C-X3-C motif chemokine receptor 1): implicated via orthology, IEA based on CX3CR1 (Hsa)
- Dnah5 (dynein, axonemal, heavy chain 5): implicated, TAS (Dnah5<Tg1Htz>) PMID:11912187
- E2f4 (E2F transcription factor 4): implicated, TAS (E2f4<tm1Lees>) PMID:10983976
- Edaradd (EDAR associated via death domain): implicated via orthology, IEA based on Edaradd (Rno)
- Enpp1 (ectonucleotide pyrophosphatase/phosphodiesterase 1): implicated, TAS (Enpp1<asj>) PMID:27959908
- Eya4 (EYA transcriptional coactivator and phosphatase 4): implicated, TAS (Eya4<tm1Jse>) PMID:18219393
- Fbxo11 (F-box protein 11): implicated, TAS (Fbxo11<Jf>) PMID:20057387; TAS (Fbxo11<Jf>) PMID:17035249; TAS PMID:17035249
- Fgfr1 (fibroblast growth factor receptor 1): implicated, TAS (Fgfr1<Eask>) PMID:25917818; TAS (Fgfr1<Hspy>) PMID:15630379
- Flt1 (FMS-like tyrosine kinase 1): marker via orthology, IEA based on Flt1 (Rno)
- Icam1 (intercellular adhesion molecule 1): marker via orthology, IEA based on ICAM1 (Hsa)
- Idua (iduronidase, alpha-L): implicated, TAS (Idua<tm1Efn>) PMID:17101178
- Ifng (interferon gamma): marker via orthology, IEA based on IFNG (Hsa)
- Il10 (interleukin 10): marker via orthology, IEA based on IL10 (Hsa), Il10 (Rno) | implicated via orthology, IEA based on IL10 (Hsa)
- Il17a (interleukin 17A): marker via orthology, IEA based on Il17a (Rno)
- Il1a (interleukin 1 alpha): marker via orthology, IEA based on Il1a (Rno)
- Il1b (interleukin 1 beta): marker via orthology, IEA based on Il1b (Rno)
- Il22 (interleukin 22): marker via orthology, IEA based on Il22 (Rno)
- Il22b (interleukin 22B): marker via orthology, IEA based on Il22 (Rno)
- Il4 (interleukin 4): marker via orthology, IEA based on Il4 (Rno)
- Il4ra (interleukin 4 receptor, alpha): implicated via orthology, IEA based on Il4r (Rno)
- Il6 (interleukin 6): marker via orthology, IEA based on Il6 (Rno) | implicated via orthology, IEA based on IL6 (Hsa)
- Kdr (kinase insert domain protein receptor): marker via orthology, IEA based on Kdr (Rno)
- Lmna (lamin A): implicated, TAS (Lmna<Dhe>) PMID:22819531
- Ltf (lactotransferrin): implicated via orthology, IEA based on LTF (Hsa)
- Mbl2 (mannose-binding lectin (protein C) 2): implicated via orthology, IEA based on MBL2 (Hsa)
- Mecom (MDS1 and EVI1 complex locus): implicated, TAS (Mecom<Jbo>) PMID:17029558; TAS (Mecom<Jbo>) PMID:20057387
- Muc1 (mucin 1, transmembrane): marker via orthology, IEA based on Muc1 (Rno)
- Muc4 (mucin 4): marker via orthology, IEA based on MUC4 (Hsa), Muc4 (Rno)
- Muc5ac (mucin 5, subtypes A and C, tracheobronchial/gastric): marker via orthology, IEA based on MUC5AC (Hsa), Muc5ac (Rno)
- Muc5b (mucin 5, subtype B, tracheobronchial): marker via orthology, IEA based on MUC5B (Hsa)
- Naglu (alpha-N-acetylglucosaminidase (Sanfilippo disease IIIB)): implicated, TAS (Naglu<tm1Efn>) PMID:17712420
- Nf2 (neurofibromin 2): implicated, TAS PMID:10887156; TAS (Nf2<tm2Gth>) PMID:10887156
- Nisch (nischarin): implicated, TAS (Nisch<edsn>) PMID:28806779
- Nos2 (nitric oxide synthase 2, inducible): marker via orthology, IEA based on Nos2 (Rno)
- Phex (phosphate regulating endopeptidase homolog, X-linked): implicated, TAS (Phex<Hyp-Duk>) PMID:15029877
- Pth (parathyroid hormone): marker via orthology, IEA based on PTH (Hsa)
- Rela (Rela proto-oncogene, NFKB subunit): marker via orthology, IEA based on RELA (Hsa)
- Rpl38 (ribosomal protein L38): implicated, TAS (Rpl38<Ts>) PMID:21062742
- Sall4 (spalt like transcription factor 4): implicated, TAS (Sall4<tm1Brd>) PMID:17216607
- Scgb1a1 (secretoglobin, family 1A, member 1): marker via orthology, IEA based on Scgb1a1 (Rno)
- Scn2b (sodium channel, voltage-gated, type II, beta): marker via orthology, IEA based on Scn2b (Rno)
- Scnn1a (sodium channel, nonvoltage-gated 1 alpha): marker via orthology, IEA based on Scnn1a (Rno)
- Scnn1b (sodium channel, nonvoltage-gated 1 beta): marker via orthology, IEA based on Scnn1b (Rno)
- Scnn1g (sodium channel, nonvoltage-gated 1 gamma): marker via orthology, IEA based on Scnn1g (Rno)
- Sh3pxd2b (SH3 and PX domains 2B): implicated, TAS (Sh3pxd2b<nee>) PMID:19669234
- Tbx1 (T-box 1): implicated, TAS (Tbx1<tm1Bem>) PMID:15190012
- Tgif1 (TGFB-induced factor homeobox 1): implicated, TAS (Tgif1<tm1.1Caw>) PMID:23459932
- Tlr2 (toll-like receptor 2): marker via orthology, IEA based on TLR2 (Hsa)
- Tlr4 (toll-like receptor 4): marker via orthology, IEA based on TLR4 (Hsa)
- Tlr7 (toll-like receptor 7): implicated via orthology, IEA based on TLR7 (Hsa)
- Tnf (tumor necrosis factor): marker via orthology, IEA based on Tnf (Rno)
- Trp73 (transformation related protein 73): implicated, TAS (Trp73<tm1Fmc>) PMID:10716451
- Vegfa (vascular endothelial growth factor A): marker via orthology, IEA based on Vegfa (Rno)
